Gene list: Pleural Diseases
Species: Homo sapiens
Database: Enrichr library DisGeNET
Set type: genes associated with a disease
Resource: https://www.disgenet.org

Genes (17):
- ALK (ALK receptor tyrosine kinase)
- BAP1 (BRCA1 associated deubiquitinase 1)
- CARD8 (caspase recruitment domain family member 8)
- CCL2 (C-C motif chemokine ligand 2)
- CCR2 (C-C motif chemokine receptor 2)
- CDKN2A (cyclin dependent kinase inhibitor 2A)
- CXCR3 (C-X-C motif chemokine receptor 3)
- IFNG (interferon gamma)
- IL4 (interleukin 4)
- IL6 (interleukin 6)
- MSLN (mesothelin)
- TFPI (tissue factor pathway inhibitor)
- TGFB1 (transforming growth factor beta 1)
- TIMP2 (TIMP metallopeptidase inhibitor 2)
- TNC (tenascin C)
- TNF (tumor necrosis factor)
- VEGFA (vascular endothelial growth factor A)
